SEC24B (Homo sapiens): relations recorded in MSigDB transcription factor motif sets

SEC24B has its expression controlled by E4F1; FOXO4; HNF4A; LEF1; SPI1; SPZ1.